Transcription factor: ZNF19 (zinc finger protein 19)
Species: Homo sapiens
Database: ChEA3, ARCHS4 co-expression library
Content: the 300 genes whose expression follows the factor's most closely across public RNA-seq samples

Co-expressed genes (300):
MYLK3, CCDC122, MCF2L2, FAM221A, CA5A, WTIP, CFAP69, PCDHA4, KIR3DX1, OLA1P3, ZBTB8B, ACOT11, ZNF713, ZNF793, PKD1L2, SPATA6L, CCDC125, PPIAL4G, FAM228B, MROH7, HTN1, CFAP92, BTBD19, TCF23, TMEM212,
GADL1, AKR1B15, EFCAB12, ADAMTSL3, RNFT2, AP4S1, ZNF774, ZNF670-ZNF695, TSLIG3C, NPFFR1, HCAR1, INTU, TCAF2, GALR1, ZNF556, ASB3, TTC7B, INO80C, ZNF891, ACBD7, CCDC169, CFAP221, ZNF585B, REXO1L1P, CCDC30,
SCLY, SHISA9, GTF2IRD2, TRIM73, CATSPERG, TOGARAM2, FAM227A, OR7D2, HNRNPA1P54, KIAA2012, KIF6, ATP1A4, HLA-V, TPH2, BCAS4, RPS6KA5, TMEM78, EFCAB6, PPP5D1P, TLCD2, FRK, CLN5, MPV17L, FBXO15, ZNF674,
SLC14A2, MORN3, NXNL2, WFDC1, ASPA, TMEM266, ACKR2, KCNV1, ABCA9, GTF2IP7, PCDHB1, FOXL2NB, ADGRD2, GSTO2, TIGD1, WDPCP, SEPTIN7P2, ODF2L, ZNF382, SPIRE2, CYB5R5, ZNF665, ADAM32, LHFPL5, RILPL1,
KCNJ6, GLIPR1L2, HELB, FSIP2, U2AF2, ZNF716, LRRC57, CNKSR3, TEX9, ZBTB8A, CATIP, ZNF471, F2RL3, ZNF506, FER1L5, IGFL4, ZNF519, ZNF445, TCEANC2, ZNF383, TMEM192, MRPS17P1, PDZD7, NMNAT1, STPG1,
IZUMO2, PRR19, PDE4C, KIAA1328, NUGGC, SLC35E3, EPPIN, ZNF26, TPTE2P2, RPAP2, STK33, CYSLTR1, RASEF, C5AR2, EYS, TMEM105, ZNF385C, GANAB, KCTD19, OPRD1, ZNF785, XKR9, HYKK, FGF13, LRRC74B,
MIPOL1, DMAC2L, ZNF562, PDCD6IPP2, EPB41L4A, XPNPEP3, ZSCAN30, ZDHHC15, CAPS2, ZNF431, ATXN7L3, SPATA17, ZNF850, MAS1, CFAP74, PGBD4, UPF1, HERC2P8, HINFP, PLEKHD1, ASTN2, SLC27A5, PDE11A, TMEM213, TMC2,
TMEM182, HERC2P5, TRIM72, MOGAT3, ZNF8, NOS1, KCNE4, ATXN3, ISY1-RAB43, EFCAB3, PDP2, ORC4, PATE4, ZNF829, PCDHGA6, MGAT4C, LRRD1, EFHC1, KCNJ5, ZNF37BP, P2RX5-TAX1BP3, SZRD1, SLC26A8, METTL21A, GPR137C,
MTO1, SH2D3A, SPTLC3, USHBP1, CA5B, SLC9A4, DCDC1, FBXO48, SULT1B1, MEIOC, ZNF70, MOGS, KCNB1, SLFN12L, GRAMD4P3, POU2AF1, BORCS8, CCNB3P1, ANKLE1, NACC1, HDGF, SFXN2, PRPF19, NOP9, AK9,
RGPD5, PAAF1, CYP46A1, ZNF99, ADGRF2P, GSG1, NFE2L1, CCDC144A, PACRGL, APH1A, TRAF7, ZNF554, LINC02210, GEMIN6, CYP27C1, GNRHR2, TFAP4, POU5F2, PCDHGA8, PSPN, DLEU1, ATP10B, POLN, PLA2G4C, AGO3,
GNB1, GLB1L3, PROSER3, HTRA4, TCTN1, LRRC59, LDHAL6CP, GYG2P1, DRC8, ZNF320, HTN3, SLC25A16, POTEC, RAB35, TEX35, PCDHA9, DZANK1, NELFB, CATSPERB, CCDC90B, TSPAN10, AMD1P4, CEP43, HNRNPL, SRD5A1,
ATP9B, CRYBB2P1, RAD23B, LYPD5, GABPB2, PXMP4, YKT6, ABCC9, CFAP54, NPAP1, GPR82, PGM5P2, NUPR1, LRRC36, CNR2, OR11A1, DELEC1, NUCB1, RPS6P20, BLTP2, TTC34, FAM153CP, DAPK2, CEACAM22P, ARF3
